Organism: Danio rerio
Source: FishEnrichr library GO Cellular Component 2018
Set type: genes annotated to a Gene Ontology cellular component

Genes (18):
- piwil2 (piwi-like RNA-mediated gene silencing 2)
- tdrd7a (tudor domain containing 7 a)
- mov10b.2 (Mov10 RNA helicase b, tandem duplicate 2)
- gra (granulito)
- tdrd1 (tudor domain containing 1)
- tdrd5 (tudor domain containing 5)
- dnd1 (DND microRNA-mediated repression inhibitor 1)
- mov10a (Mov10 RNA helicase a)
- asz1 (ankyrin repeat, SAM and basic leucine zipper domain containing 1)
- nanos3 (nanos homolog 3)
- exd1 (exonuclease 3'-5' domain containing 1)
- helz (helicase with zinc finger)
- henmt1 (HEN methyltransferase 1)
- dynll2a (dynein, light chain, LC8-type 2a)
- piwil1 (piwi-like RNA-mediated gene silencing 1)
- ddx4 (DEAD-box helicase 4)
- tdrd9 (tudor domain containing 9)
- snrpg (small nuclear ribonucleoprotein polypeptide G)

Gene set: P granule (GO:0043186)
